# Unipolar Depression

Organism: Homo sapiens
Source: Harmonizome dataset DisGeNET Gene-Phenotype Associations
Set type: phenotype
Association: gene-phenotype associations curated from genetic association studies
Measurement: genetic association by data aggregation from genome-wide association and other genetic association studies

Form of depression in those MIDDLE AGE with feelings of ANXIETY.. An affective disorder manifested by either a dysphoric mood or loss of interest or pleasure in usual activities. The mood disturbance is prominent and relatively persistent.|Depressive states usually of moderate intensity in contrast with major depression present in neurotic and psychotic disorders.|Marked depression appearing in the involution period and characterized by hallucinations, delusions, paranoia, and agitation.|Severe mental disorder with onset in MIDDLE AGE, marked by withdrawl, abnormal affect, disturbed intellectual processes, and there may be regression. (Experimental Factor Ontology, EFO_0003761)

Genes (1):
- TPH2 (tryptophan hydroxylase 2)

Link: https://www.disgenet.org/browser/0/1/0/C4017088
